microRNA set: ATAC complex (GO:0140672)
Species: Mus musculus
Database: miEAA, GO Annotations indirect mature

microRNAs (51):
- mmu-miR-3085-3p
- mmu-miR-466h-5p
- mmu-miR-350-3p
- mmu-miR-1306-5p
- mmu-miR-466n-5p
- mmu-miR-149-5p
- mmu-miR-320-3p
- mmu-miR-335-3p
- mmu-miR-878-3p
- mmu-miR-466f-5p
- mmu-miR-489-3p
- mmu-miR-3064-5p
- mmu-miR-466p-3p
- mmu-miR-466j
- mmu-miR-216b-5p
- mmu-miR-9-5p
- mmu-miR-706
- mmu-miR-330-5p
- mmu-miR-5116
- mmu-miR-340-5p
- mmu-miR-466l-5p
- mmu-miR-181a-5p
- mmu-miR-466f
- mmu-miR-129-5p
- mmu-miR-466k
- mmu-miR-15a-5p
- mmu-miR-324-3p
- mmu-miR-362-3p
- mmu-miR-22-3p
- mmu-miR-7b-5p
- mmu-miR-466m-5p
- mmu-miR-143-3p
- mmu-miR-466i-5p
- mmu-miR-5098
- mmu-miR-5125
- mmu-miR-1897-5p
- mmu-miR-466c-3p
- mmu-miR-425-5p
- mmu-miR-669m-5p
- mmu-miR-3062-5p
- mmu-miR-326-3p
- mmu-miR-216a-5p
- mmu-miR-466b-3p
- mmu-miR-466i-3p
- mmu-miR-1264-3p
- mmu-miR-34b-5p
- mmu-miR-466d-5p
- mmu-miR-3110-5p
- mmu-miR-3065-5p
- mmu-miR-136-5p
- mmu-miR-329-3p
